adult tagma
Drosophila melanogaster, FlyEnrichr library Anatomy GeneRIF Predicted zscore

Set type: genes predicted for the term from their co-expression with genes already linked to it

Genes (15):
mirr, ed, wg, shg, Inx3, hh, N, noc, ds, Cirl, en, ci, drl, Inx2, Wnt5
